# endosome to lysosome transport

Organism: Xenopus tropicalis
Source: Gene Ontology annotations
Aspect: biological process
Evidence codes: IBA biological aspect of ancestor; ISS sequence or structural similarity

The directed movement of substances from endosomes to lysosomes.

Genes annotated directly (1):
- aktip (AKT interacting protein): acts upstream of or within, ISS

Genes annotated directly: involved in, IBA (14):
plekhf1, fhip1b, plekhf2, tsg101, vamp7, rab7a, rab32, vps18, snx16, trak1, chrna2, rab38, mgrn1, snapin

Further genes annotated to more specific terms (3):
- ap3d1 (adaptor related protein complex 3 subunit delta 1)
- mvb12a (multivesicular body subunit 12A)
- vcp (valosin containing protein)

Identifier: GO:0008333
Parent terms: is a lysosomal transport; is a vesicle-mediated transport
Child terms with annotated genes: endosome to lysosome transport via multivesicular body sorting pathway (2); neurotransmitter receptor transport, postsynaptic endosome to lysosome (1)
